PMC7699248 F1
Homo sapiens, Enrichr library PFOCR Pathways 2023

Study: PMC7699248
Set type: genes read from a pathway figure of a published paper
Resource: https://pfocr.wikipathways.org/

Genes (10):
- AXIN1 (axin 1)
- CCND1 (cyclin D1)
- CDH1 (cadherin 1)
- DKK1 (dickkopf Wnt signaling pathway inhibitor 1)
- GSK3B (glycogen synthase kinase 3 beta)
- IL1B (interleukin 1 beta)
- MYC (MYC proto-oncogene, bHLH transcription factor)
- TCF4 (transcription factor 4)
- TCF7L2 (transcription factor 7 like 2)
- VDR (vitamin D receptor)
